Organism: Mus musculus
Source: Enrichr library Allen Brain Atlas
Set type: genes expressed above or below the brain average in a brain structure
Resource: http://www.brain-map.org/

Up-regulated or higher (301):
Tmc4, Bhmt2, Lrrc34, Bivm, Ift74, Cd80, Nfe2l2, Rgs19, Asb2, C4ORF19, Cabyr, Cd109, Scn9a, Ppp1r3a, Bpifa3, Or13a1, Pcnx3, Cabp4, Aif1, Pcsk4, Mki67, Vit, Xpnpep2, Itgae, Nfatc2ip,
Tmc6, Hspa13, Bcar1, Uck1, Gprin2, Hmgb4, Gab1, ZNF408, Or10v1, Or2c1, Irf7, Hoxd10, Eif3f, C2ORF42, Olig3, Acaca, Poc1b, Gimap8, Krt35, Dcdc5, Tbata, Zfp786, Tmed5, Tmem169, Ttc34,
Mad1l1, Pkd1l2, Plac8, Csk, Jmjd8, Pear1, C16ORF58, Klhl15, Zbtb6, Patl2, Ptprt, Cdca4, Ifngr1, Pde4b, Aurkb, Mtap, Trpv1, Bdkrb2, Etv3, Hoga1, Plekha8, Casp8ap2, Rtl5, Saxo1, Endog,
Il10ra, Tyr, She, Prodh2, Rnf222, Slc33a2, Axin1, Ankrd61, Npvf, Il6ra, Lrrc15, Prpf3, Awat1, Hspa12b, Traf4, Kcp, Fam174a, Or2t6, Emd, Os9, Exoc3l2, Rtl3, Cimap1a, Hmx1, Prss35,
Mtor, Wnt4, Ano2, Ndufaf2, Eif4ebp3, Top2a, Dmrta1, Krt4, Dcun1d1, Tgif1, Fam111a, Mc3r, Lrrc10, Ddx11, Crh, Plscr5, Abtb2, S100a10, Gsx2, Hacd1, Rbbp5, Fam170a, Atp1b4, Fbxl21, Nodal,
Reg3g, Gba1, Dctd, Map4k5, Tent5d, Ctsw, Tbx21, Ovca2, Kremen2, Aldh1a3, Msgn1, Mcm3, Sprr1a, C10ORF2, Sncg, Hilpda, Iqck, Lrrc8a, Slc23a3, Il12rb1, Pla1a, Popdc2, Rpusd4, Stx17, Pfkfb1,
Vegfb, Cenpk, Colec11, Tex28, Engase, Tbkbp1, Slc39a9, Syt8, Tie1, Fggy, Wbp2nl, Jkamp, Mindy1, Dmbt1, Iho1, Greb1l, Rem1, Fam170b, Gpr139, Kcng1, Grin3b, Lig1, Catsperb, Gemin5, Spn,
Pde8a, Rasgrp3, Qprt, Prss42, Zdhhc21, Tshb, Adam19, KIAA0391, Il20ra, Tead4, Pou4f1, Cdkn2b, Ocm, Myh7, Lipm, H3c8, Setbp1, Adamts10, Elf4, St8sia4, Elmod3, Cd164, Dsg2, Lrriq4, Slc22a13,
Iqcj, Apol6, Agpat2, Trip13, Dut, Taar2, Vrtn, ZNF665, Zp2, Frs3, Eras, Lvrn, Tfpi, Thada, Calcb, Thumpd2, Pmel, Entrep1, Cd5, Dennd2c, Parvb, Armcx5, Nek3, Acsl1, C1qtnf6,
Sycp3, Fbxo17, Abca4, Ptcra, Klhl25, Sema4f, Mcm9, Asb11, Abhd10, Fcf1, Gramd2b, Cops9, Gjd2, Cd300lg, Pex11b, Spopl, Spaca7, Ptpn18, Dpysl4, Gjb3, Papss2, Derl3, Gtf3a, Heatr5a, Alx1,
Fmn1, Mr1, Trpm1, Dus4l, Arl5b, Tas2r138, Spint4, Tada2b, Prpf40b, Tnnt2, Wnt2b, Fastkd2, Wnt3, Kcnj12, Ly6g6d, Rcl1, Gabrg1, Msh6, Galnt1, C16ORF62, Syce2, Traf5, Phldb2, Bltp3a, C16ORF78,
Rspo3, Nrg3, Tmem192, Ccdc34, Gbe1, Mrpl33, Ptpmt1, UTP14C, Mast4, Ccdc66, Wdr81, Ndufaf1, Znrd2, Ddr1, Selenov, Mospd3, Pou4f3, Heatr6, Mrpl30, Cndp1, Cldnd2, Hectd3, Hpx, Cnih3, Traf7,
Phkg1

Down-regulated or lower (300):
Abhd13, Acot2, Add3, Agbl5, Agpat1, Ahsa1, Aida, Alas1, Aldh3a2, Alk, Alkbh7, Amotl2, Amz2, Anapc4, Ankrd45, Ankrd7, Ap4e1, Apoh, Appl1, Arcn1, Aspscr1, Asrgl1, Atf7ip, Atg13, B2m,
Banp, Bbs9, Bcl2l14, Bcl9, Bhmt, Bicdl2, Blk, C11ORF30, C11ORF68, C19ORF70, C1qa, C2ORF80, C4ORF29, C6ORF201, C7ORF49, C9ORF78, Capg, Cavin3, Cbfa2t3, Ccdc51, Ccdc73, Ccdc7a, Ccnl2, Cd47, Cdc40,
Cdc42se1, Cdx1, Cenpe, Chl1, Chrnd, Cilk1, Cirbp, Clk4, Cntrob, Copb1, Cpa2, Cpox, Cpt1b, Cry1, Cspg4, Ctps2, Ctsa, Ctxn1, Cyb561, Dcaf12, Dchs1, Dctn5, Derl1, Dgat2, Dhrs7b,
Dhx8, Dnaaf4, Dscc1, Ednrb, Ehd2, Eif3m, Eif4ebp1, Ell, Emilin1, Ereg, Erlec1, Errfi1, Esco1, Etv4, Exoc3, Exosc10, Eya3, FAHD2B, Fam133b, Fam161b, Fam20a, Fam20b, Fam32a, Fam81a, Fbxo4,
Flcn, Fmo2, Fmod, Frmd8, FUT10, Fzd7, Gabra1, Gapvd1, Gatd1, Gga1, Gimap6, Gramd4, Grik2, Gsg1, Gtf2a1l, Hacl1, Hmg20a, Hs2st1, Hsd17b4, Hsf5, Htra3, Icam5, Iffo2, Ifrd1, Ifrd2,
Itga4, Itgb7, Kcnip3, Kcnk16, Kcnk4, Kdelr1, Kdm3a, Kirrel3, Klf2, Klhdc4, Lama5, Lcn8, Ldb2, Lenep, Lin28a, Loxl1, Lrrc8b, Lrrn3, Lrrtm1, Lsm5, Lyl1, Macroh2a1, Maff, Mat2a, Mccc2,
Med13l, Med25, Med29, Med6, Megf6, Mettl25b, Mfng, Mif4gd, Mmrn1, Mprip, Mpv17l2, Mrps16, Mtfr1, Mthfs, Mtmr4, Myo3a, Myom1, Myt1l, Naa35, Nedd4l, Nnat, Nono, Nop2, Npepps, Nup50,
Nup88, Nusap1, Olfml3, Ooep, Osbp2, Osbpl2, Oxgr1, Oxnad1, Pabir1, Pank3, Parp2, Pawr, Pdzd4, Pdzrn4, Pigyl, Plekhb1, Plekhh2, Pogk, Pola2, Polr2d, Polr3f, Pou1f1, Ppp1r16b, Prdm16, Prpf19,
Prpf6, Prr11, Psmb8, Psmc3ip, Ptk2, Ptprz1, Rasl12, Rbm8a, Rbp3, Rcn3, Rexo1, Rgs13, Rhbdd1, Ripk1, Rnf133, Rnf141, Rnf5, Rrp7a, Rrs1, Scly, Sdhc, Sec61a1, Sema3f, Senp6, Sesn2,
Sh3rf2, Sidt2, Siglecl1, Sike1, Slc10a2, Slc16a13, Slc17a9, Slc25a45, Slc27a1, Slc37a3, Slc46a3, Slc6a1, Smpdl3b, Smtnl1, Smyd5, Snx18, Sobp, Sox18, Spon1, Sqor, St6gal1, Stk16, Stt3b, Stx3, Sugp2,
Svep1, Sys1, Taf3, Taf4, Tbc1d10a, Tecpr1, Tecrl, Tef, Tent5b, Tex9, Tia1, Tjp2, Tlx1, Tmem150a, Tmem174, Tmem222, Tmprss15, Tnpo1, Tpk1, Trank1, Trappc9, Trem2, Trim17, Trim40, Trim6,
Trit1, Twf1, Txnl4a, Uaca, Ubl7, Unc13b, Usp26, Usp4, Utp23, Vopp1, Vwa3b, Wasf2, Wdr83, Whr1, Wipi1, Wnt3a, Xrcc2, Zbtb8a, Zc3h10, Zfp629, ZNF184, ZNF644, ZNF7, ZNF705A, Zwilch

Set: intermediate part of r8B
